Organism: Homo sapiens
Source: Enrichr library Rare Diseases AutoRIF ARCHS4 Predictions
Set type: genes associated with a disease
Resource: https://amp.pharm.mssm.edu/geneshot/

Genes (200):
A1CF, ABR, ACIN1, ACVR1B, ADAR, ADH1C, ADIPOR2, AGPAT3, AKT1, ALDH4A1, ANKRD52, AP1B1, AP3D1, APH1A, ARF3, ARFGEF2, ARHGAP35, ARHGEF10L, ARHGEF11, ARHGEF16, ATN1, ATP1A1, ATRN, ATXN2L, ATXN7L3,
BAG6, BLTP2, C1orf115, CABIN1, CAMSAP3, CARM1, CCAR2, CCDC85C, CDC42BPB, CELSR2, CEP170B, CERS2, CES2, CGN, CHD4, CHERP, CHMP4B, CLTC, CLUH, CMTM4, CNOT1, CNOT3, COBL, CTNND1, CYP4F12,
DAB2IP, DAG1, DDB1, DDR1, DDX17, DDX42, DIDO1, DIP2B, DNAJC5, DNM2, DVL3, DYNC1H1, DYNLL2, EEF2, EIF4G1, ENTPD5, EP400, EPB41L4B, EPHX1, ERBB3, ESRP2, FABP1, FAM168A, FAM168B, FBXL19,
GAA, GAK, GCN1, GJB1, GLUD1, GLYR1, GNAS, GNB1, GRAMD4, GRINA, GTF2I, GTF2IP4, GTF3C1, HCFC1, HDLBP, HECTD4, HIRA, HNF4A, HNRNPL, HNRNPU, HNRNPUL1, HS6ST1, HSD17B4, HTT, HUWE1,
ILF3, ILRUN, INCENP, INPPL1, INTS1, ITPK1, KDM3B, KHSRP, LARP1, LMTK2, LSR, MARK2, MAT1A, MAZ, MCM3AP, MGAT4B, MINK1, MLEC, MOGS, MTSS2, MYH14, MYO5B, NACC1, NCOR2, NEURL4,
NFE2L1, NHSL3, NOP9, NR1H4, NR1I2, NUMA1, PAH, PANK3, PCK1, PCK2, PCNX3, PDXK, PHRF1, PLCB3, PLCG1, PLXNB2, POR, PPP3R1, PRPF19, PRPF8, PRR12, PRRC2A, PRRC2B, PTPA, RAB5B,
RAD23B, RALGDS, RBM47, SBF1, SCAF1, SCRIB, SEC16A, SEC16B, SELENOP, SEPHS2, SLC22A23, SLC2A2, SMARCD1, SMARCD2, SMG5, SMG7, SNRNP200, SORT1, SOWAHB, SPTAN1, SPTBN1, SPTBN2, SRCAP, SREBF2, SRRM2,
ST14, STRN4, SUPT6H, TAOK2, TBC1D9B, TCF20, TJP2, TM9SF3, TMEM63B, TNPO2, TRIM28, TRRAP, U2AF2, UBA1, UBR4, UBTF, UPF1, USP19, VAV2, WNK1, ZBTB12, ZC3H7B, ZNF592, ZNF664, ZNF768

Gene set: Pineocytoma
